Organism: Homo sapiens
Source: KEA3, PhosD.All library
Content: substrates predicted by PhosD

Predicted substrates (27):
- AURKA (aurora kinase A)
- BRAF (B-Raf proto-oncogene, serine/threonine kinase)
- CAMKK2 (calcium/calmodulin dependent protein kinase kinase 2)
- CDK16 (cyclin dependent kinase 16)
- CSK (C-terminal Src kinase)
- DYRK1A (dual specificity tyrosine phosphorylation regulated kinase 1A)
- DYRK1B (dual specificity tyrosine phosphorylation regulated kinase 1B)
- EEF2K (eukaryotic elongation factor 2 kinase)
- EGFR (epidermal growth factor receptor)
- GRK2 (G protein-coupled receptor kinase 2)
- GSK3A (glycogen synthase kinase 3 alpha)
- GSK3B (glycogen synthase kinase 3 beta)
- LCK (LCK proto-oncogene, Src family tyrosine kinase)
- LIMK1 (LIM domain kinase 1)
- LRRK2 (leucine rich repeat kinase 2)
- MAP2K1 (mitogen-activated protein kinase kinase 1)
- MAP3K3 (mitogen-activated protein kinase kinase kinase 3)
- MAP3K8 (mitogen-activated protein kinase kinase kinase 8)
- MAPK1 (mitogen-activated protein kinase 1)
- MAPK3 (mitogen-activated protein kinase 3)
- PDPK1 (3-phosphoinositide dependent protein kinase 1)
- PRKACB (protein kinase cAMP-activated catalytic subunit beta)
- PRKACG (protein kinase cAMP-activated catalytic subunit gamma)
- RAF1 (Raf-1 proto-oncogene, serine/threonine kinase)
- SIK1 (salt inducible kinase 1)
- SRC (SRC proto-oncogene, non-receptor tyrosine kinase)
- STK11 (serine/threonine kinase 11)

Kinase: KSR2 (kinase suppressor of ras 2)
